OMIM Gene-Disease Associations
Organism: Homo sapiens
Source: Harmonizome
Disease- or phenotype-causing gene mutations for heritable human diseases or phenotypes curated from biomedical publications

OTOA (deafness, autosomal recessive 22)
EGFR ({nonsmall cell lung cancer, susceptibility to})
MYBPC3 (cardiomyopathy, familial hypertrophic, 4)
FGFR1 (osteoglophonic dysplasia)
DFNB5 (deafness, autosomal recessive 5)
CCL2 ({hiv-1, resistance to})
MC1R ({uv-induced skin damage})
DFNB13 (deafness, autosomal recessive 13)
CCL2 ({coronary artery disease, modifier of})
GLC1P (glaucoma 1, open angle, p)
RLS3 ({restless legs syndrome 3})
RNF212 (recombination rate qtl 1)
ANXA5 ({pregnancy loss, recurrent, susceptibility to, 3})
CISH ({malaria, susceptibility to})
FXYD2 (hypomagnesemia-2, renal)
CHRNA1, CHRNB1, CHRND, CHRNE (myasthenic syndrome, slow-channel congenital)
CASR (hypocalcemia, autosomal dominant, with bartter syndrome)
TARDBP (amyotrophic lateral sclerosis 10, with or without ftd)
GSDME (deafness, autosomal dominant 5)
AIP (pituitary adenoma, prolactin-secreting; OMIM mapping confirmed by DO. [SN]. (Human Disease Ontology, DOID_5394))
SORT1 ([low density lipoprotein cholesterol level qtl6])
HTRA1 ({macular degeneration, age-related, 7})
GUCY2D (leber congenital amaurosis 1)
STAT1 (immunodeficiency 31b, mycobacterial and viral infections, autosomal recessive)
IFNGR1 (immunodeficiency 27b, mycobacteriosis, ad)
CACNB4 ({epilepsy, idiopathic generalized, susceptibility to, 9})
SLC4A1 (renal tubular acidosis, distal, ad)
TSC1 (tuberous sclerosis-1)
MASTL (thrombocytopenia-2)
CACNA1S ({thyrotoxic periodic paralysis, susceptibility to, 1})
